Regulator: Cnot8 (CCR4-NOT transcription complex, subunit 8)
Species: Mus musculus
Database: RegNetwork

Targets (30):
- Btg1 (BTG anti-proliferation factor 1)
- Btg1b (BTG anti-proliferation factor 1B)
- Btg1c (BTG anti-proliferation factor 1C)
- Btg2 (BTG anti-proliferation factor 2)
- Btg3 (BTG anti-proliferation factor 3)
- Btg4 (BTG anti-proliferation factor 4)
- Cnot1 (CCR4-NOT transcription complex, subunit 1)
- Cnot10 (CCR4-NOT transcription complex, subunit 10)
- Cnot11 (CCR4-NOT transcription complex, subunit 11)
- Cnot12 (CCR4-NOT transcription complex subunit 12)
- Cnot2 (CCR4-NOT transcription complex, subunit 2)
- Cnot3 (CCR4-NOT transcription complex, subunit 3)
- Cnot4 (CCR4-NOT transcription complex, subunit 4)
- Cnot6 (CCR4-NOT transcription complex, subunit 6)
- Cnot6l (CCR4-NOT transcription complex, subunit 6-like)
- Cnot7 (CCR4-NOT transcription complex, subunit 7)
- Cnot9 (CCR4-NOT transcription complex, subunit 9)
- Eif4e (eukaryotic translation initiation factor 4E)
- Eif4g1 (eukaryotic translation initiation factor 4, gamma 1)
- Pabpc1 (poly(A) binding protein, cytoplasmic 1)
- Pabpc1l (poly(A) binding protein, cytoplasmic 1-like)
- Pabpc1l2b (poly(A) binding protein, cytoplasmic 1-like 2B)
- Pabpc2 (poly(A) binding protein, cytoplasmic 2)
- Pabpc4 (poly(A) binding protein, cytoplasmic 4)
- Pabpc4l (poly(A) binding protein, cytoplasmic 4-like)
- Pabpc5 (poly(A) binding protein, cytoplasmic 5)
- Pabpc6 (poly(A) binding protein, cytoplasmic 6)
- Tlx3 (T cell leukemia, homeobox 3)
- Tob1 (transducer of ErbB-2.1)
- Tob2 (transducer of ERBB2, 2)
